GO term: intracellular manganese ion homeostasis
Species: Drosophila melanogaster
Database: Gene Ontology annotations
Description: A homeostatic process involved in the maintenance of a steady state level of manganese ions within a cell.
Identifier: GO:0030026
Synonyms: cellular manganese ion homeostasis
Parent terms: is a intracellular monoatomic cation homeostasis; is a manganese ion homeostasis
Aspect: biological process
Evidence codes: IBA biological aspect of ancestor

Genes annotated directly (1):
- Mvl (Malvolio): involved in, IBA
